Relations of Homo sapiens IFIH1 in curated interaction databases, through Pathway Commons

IFIH1 interacts with ABHD10 (IntAct) [PMID 29251827]; APP (BioGRID) [PMID 21832049]; ARRDC4 (BioGRID) [PMID 28594402]; ATG12 (IntAct/DIP) [PMID 17709747]; ATG5 (IntAct/DIP) [PMID 17709747]; CAMK2D (IntAct) [PMID 29251827]; CAMK2G (IntAct) [PMID 29251827]; CCDC50 (BioGRID) [PMID 32612200]; DDHD2 (IntAct) [PMID 29251827]; DDX3X (IntAct) [PMID 20127681]; DHX58 (IntAct/DIP/BioGRID) [PMID 17190814, 33727702]; FAM168B (IntAct) [PMID 29251827]; G3BP1 (IntAct/BioGRID) [PMID 26496610]; HULC (BioGRID) [PMID 32572027]; IDE (IntAct/BioGRID) [PMID 21903422]; IKBKE (IntAct/DIP) [PMID 17600090]; ISG15 (IntAct) [PMID 33727702]; KEAP1 (IntAct/BioGRID) [PMID 32296183]; KIF20A (BioGRID) [PMID 31586073]; MAP1LC3B (BioGRID) [PMID 32612200]; MAVS (BIND/IntAct/DIP/BioGRID) [PMID 16127453, 17600090, 19416887, 19881509, 21903422, 22301138 and 6 more]; MPZL1 (IntAct/BioGRID) [PMID 28514442]; NACC1 (IntAct) [PMID 29251827]; NLRC5 (BioGRID) [PMID 20434986]; PCBP2 (BioGRID) [PMID 19881509].
IFIH1 interacts with PCM1 (IntAct) [PMID 29251827]; PIAS2 (BioGRID) [PMID 21156324]; PPIA (BioGRID) [PMID 28594325]; PPP1CA (IntAct) [PMID 33727702]; PPP1CC (IntAct) [PMID 33727702]; PRKN (BioGRID) [PMID 32983119]; PRKRA (IntAct/BioGRID) [PMID 28591694]; PSMD9 (IntAct) [PMID 29251827]; RIOK3 (IntAct) [PMID 25865883]; RNF123 (BioGRID) [PMID 27312109]; RNF125 (IntAct/DIP) [PMID 17460044]; RNF135 (BioGRID) [PMID 33373584]; RPS27A (DIP) [PMID 17460044]; SAMD4B (IntAct) [PMID 29251827]; SEC23IP (IntAct) [PMID 29251827]; SMPDL3B (BioGRID) [PMID 35831314]; SQSTM1 (BioGRID) [PMID 32612200]; SSRP1 (IntAct) [PMID 29251827]; SUMO1 (IntAct) [PMID 33727702]; SUPT16H (IntAct) [PMID 29251827]; TAX1BP1 (IntAct) [PMID 29251827]; TKFC (IntAct/DIP) [PMID 17600090]; TNKS2 (BioGRID) [PMID 35733260]; TOMM70 (IntAct) [PMID 33913550]; TRIM25 (BioGRID) [PMID 30193849].
IFIH1 interacts with TRIM40 (BioGRID) [PMID 29117565]; TRIM65 (BioGRID) [PMID 28031478, 33373584]; TSPAN6 (BioGRID) [PMID 22908223]; UBA52 (DIP) [PMID 17460044]; UBB (DIP) [PMID 17460044]; UBC (IntAct/DIP) [PMID 17460044]; UBR5 (IntAct) [PMID 29251827]; USP21 (BioGRID) [PMID 24493797]; USP3 (BioGRID) [PMID 24366338]; WIZ (IntAct) [PMID 29251827]; YWHAH (IntAct/BioGRID) [PMID 33727702]; ZCCHC3 (BioGRID) [PMID 30193849].